HDAC4 (histone deacetylase 4)
Homo sapiens, TransmiR v3, ChIP-seq

Level 1: binding at a predicted promoter (16):
- hsa-mir-4738
- hsa-mir-4507
- hsa-mir-125b-1
- hsa-mir-4539
- hsa-mir-200c
- hsa-mir-4537
- hsa-mir-3152
- hsa-mir-100
- hsa-mir-3940
- hsa-mir-10526
- hsa-mir-3648-2
- hsa-let-7a-2
- hsa-mir-141
- hsa-mir-10396a
- hsa-mir-4538
- hsa-mir-12136

Level 2: binding at a promoter supported by high-throughput data (8):
hsa-mir-1914, hsa-mir-21, hsa-mir-3192, hsa-mir-4485, hsa-mir-4748, hsa-mir-638, hsa-mir-647, hsa-mir-6793
